N-terminal protein myristoylation
Nakaseomyces glabratus CBS 138, Gene Ontology annotations

The covalent attachment of a myristoyl group to the N-terminal amino acid residue of a protein.

Identifier: GO:0006499
Parent terms: is a N-terminal protein lipidation; is a protein myristoylation
Aspect: biological process
Evidence codes: IEA electronic annotation

Genes annotated directly (1):
- NMT1 (glycylpeptide N-tetradecanoyltransferase NMT1): acts upstream of or within, IEA
